# PD228022

Organism: Homo sapiens
Source: Probes & Drugs

Targets (4):
- ALDH1A1 (aldehyde dehydrogenase 1 family member A1): biochemical pActivity 4.4
- HTT (huntingtin): biochemical pActivity 4.95
- MAPK1 (mitogen-activated protein kinase 1): biochemical pActivity 4.8
- TSHR (thyroid stimulating hormone receptor): biochemical pActivity 4.5
